Huntington disease
Homo sapiens, Orphanet rare diseases and associated genes

Huntington disease (HD) is a rare neurodegenerative disorder of the central nervous system characterized by unwanted choreatic movements, behavioral and psychiatric disturbances and dementia.

Identifier: ORPHA:399
Parent terms: is a Genetic neurodegenerative disease with dementia; is a Neurodegenerative disease with chorea; is a Rare genetic neuromuscular disorder with ocular motility/alignment anomaly; is a Neurodegenerative disease with dementia; is a Rare neuromuscular disorder with ocular motility/alignment anomaly

Associated genes (2):
- HTT (huntingtin): disease-causing germline mutation(s) (gain of function), PMID:20301482 PMID:21566141
- SLC2A3 (solute carrier family 2 member 3): modifying germline mutation, PMID:24452335
